Organism: Schizosaccharomyces pombe
Source: PomBase single-locus phenotype annotations

Genes whose perturbation gives this phenotype (52):
- SPOM_SPNCRNA.524 (ncRNA): SPNCRNA.524+ (wild_type, Overexpression, cell growth assay) PMID:34984977
- shd1 (Sla1 family protein Shd1): shd1delta (deletion, cell viability assay) PMID:34984977
- SPOM_SPNCRNA.942 (ncRNA): SPNCRNA.942+ (wild_type, Overexpression, cell growth assay) PMID:34984977
- msy2 (MS ion channel protein 2): msy2delta (deletion, cell growth assay) PMID:22910366; msy2delta (deletion, microscopy) PMID:22910366
- ppk30 (Ark1/Prk1 family protein kinase Ppk30): ppk30delta (deletion, cell growth assay) PMID:15821139
- lkh1 (dual-specificity): lkh1delta (deletion, cell growth assay) PMID:15821139
- pht1 (histone H2A.Z-like protein Pht1): pht1delta (deletion, cell viability assay) PMID:34984977
- wis1 (mitogen-activated protein kinase kinase Wis1): wis1delta (deletion, cell growth assay) PMID:15821139; wis1delta (deletion, cell growth assay) PMID:10526174; wis1delta (deletion, cell growth assay) PMID:8824588; 4 more
- ppr4 (translation regulator Ppr4): ppr4delta (deletion, cell growth assay) PMID:34984977
- sty1 (mitogen-activated protein kinase Sty1): sty1delta (deletion, cell growth assay) PMID:15821139; sty1delta (deletion, cell growth assay) PMID:10348908; sty1delta (deletion, cell growth assay) PMID:16603158; 6 more
- dad2 (DASH complex subunit Dad2): dad2delta (deletion, cell viability assay) PMID:34984977
- tpp1 (trehalose-6-phosphate phosphatase Tpp1): tpp1delta (deletion, cell viability assay) PMID:34984977
- SPOM_SPNCRNA.720 (ncRNA): SPNCRNA.720+ (wild_type, Overexpression, cell growth assay) PMID:34984977
- wee1 (protein kinase Wee1): wee1delta (deletion, cell growth assay) PMID:15821139
- hal4 (serine/threonine protein kinase Hal4): hal4delta (deletion, cell growth assay) PMID:15821139
- reb1 (RNA polymerase I transcription termination factor/ RNA polymerase II transcription factor Reb1): reb1delta (deletion, cell viability assay) PMID:34984977
- atf1 (Atf-CREB family transcription factor Atf1): atf1delta (deletion, cell growth assay) PMID:10348908; atf1delta (deletion, cell growth assay) PMID:16603158; atf1delta (deletion, cell growth assay) PMID:8824588; 1 more
- ppk22 (serine/threonine protein kinase Ppk22): ppk22delta (deletion, cell growth assay) PMID:15821139
- git3 (G-protein-coupled receptor Git3): git3delta (deletion, cell viability assay) PMID:34984977
- erh1 (protein erh1): erh1delta (deletion, cell growth assay) PMID:25552606; erh1delta (deletion, cell growth assay) PMID:23145069
- SPOM_SPAC2F3.18C (ribonuclease kappa-like protein): SPAC2F3.18cdelta (deletion, cell viability assay) PMID:34984977
- rps2402 (40S ribosomal protein eS24): rps2402delta (deletion, cell viability assay) PMID:34984977
- cdk11 (Cdk11-cyclinL compex kinase subunit Cdk11): cdk11delta (deletion, cell growth assay) PMID:15821139
- spl1 (tRNA-Pro): spl1-1 (nucleotide_mutation, Not assayed or wild type, cell growth assay) PMID:19636559
- SPOM_SPAC25B8.08 (uncharacterized protein): SPAC25B8.08delta (deletion, cell viability assay) PMID:34984977
- wis4 (MAP kinase kinase kinase Wis4): wis4delta (deletion, cell growth assay) PMID:9136929
- mcs4 (response regulator Mcs4): mcs4delta (deletion, cell growth assay) PMID:9136929
- csk1 (cyclin-dependent kinase-activating kinase Csk1): csk1delta (deletion, cell growth assay) PMID:15821139
- pka1 (cAMP-dependent protein kinase catalytic subunit Pka1): pka1delta (deletion, cell growth assay) PMID:15821139; pka1delta (deletion, cell growth assay) PMID:34086083
- ire1 (serine/threonine protein kinase Ppk4): ire1delta (deletion, cell growth assay) PMID:15821139
- win1 (MAP kinase kinase kinase Win1): win1delta (deletion, cell growth assay) PMID:15821139; win1-1 (unknown, Not assayed or wild type, cell growth assay) PMID:9450957
- SPOM_SPAC652.01 (BC10 family protein): SPAC652.01delta (deletion, cell viability assay) PMID:34984977
- pmk1 (MAP kinase Pmk1): pmk1delta (deletion, cell growth assay) PMID:15821139
- SPOM_SPNCRNA.1624 (ncRNA): SPNCRNA.1624(15-1422) (partial_nucleotide_deletion, Overexpression, cell growth assay) PMID:34984977
- erg4 (C-24(28) sterol reductase Erg4): erg4delta (deletion, cell growth assay) PMID:1320960
- clg1 (cyclin Clg1): clg1delta (deletion, cell viability assay) PMID:34984977
- ppk26 (PAN complex subunit Ppk26): pan302delta (deletion, cell growth assay) PMID:15821139
- dpe1 (dipeptidyl peptidase): dpe1delta (deletion, cell viability assay) PMID:34984977
- SPOM_SPNCRNA.745 (ncRNA): SPNCRNA.745+ (wild_type, Overexpression, cell growth assay) PMID:34984977
- gad8 (serine/threonine protein kinase (AGC family) Gad8): gad8delta (deletion, cell growth assay) PMID:12805221
- ppk29 (Ark1/Prk1 family protein kinase Ppk29): ppk29delta (deletion, cell growth assay) PMID:15821139
- spo4 (serine/threonine protein kinase (DDK family) Spo4): spo4delta (deletion, cell growth assay) PMID:15821139
- pab1 (serine/threonine protein phosphatase PP2A regulatory subunit B-55 Pab1): pab1-4 (unknown, Not assayed or wild type, Substance quantification) PMID:24634168
- ppk32 (serine/threonine protein kinase Ppk32): ppk32delta (deletion, cell growth assay) PMID:15821139
- sce3 (translation initiation factor): sce3delta (deletion, cell viability assay) PMID:34984977
- pom1 (DYRK family cell polarity protein kinase Pom1): pom1delta (deletion, cell growth assay) PMID:15821139
- hhp1 (serine/threonine protein kinase (CK1 family) Hhp1): hhp1delta (deletion, cell growth assay) PMID:15821139
- gpd1 (glycerol-3-phosphate dehydrogenase Gpd1): gpd1delta (deletion, Substance quantification) PMID:24634168; gpd1delta (deletion, cell growth assay) PMID:8825100
- mde3 (serine/threonine protein kinase Mde3): mde3delta (deletion, cell growth assay) PMID:15821139
- ssp1 (calcium/calmodulin-dependent (CaMKK) protein kinase Ssp1): ssp1delta (deletion, cell growth assay) PMID:15821139
- pck2 (protein kinase C Pck2): pck2delta (deletion, cell growth assay) PMID:15821139
- sod2 (manganese superoxide dismutase): sod2delta (deletion, cell growth assay) PMID:11350071

Phenotype: sensitive to sorbitol
A phenotype observed in the vegetative growth phase of the life cycle in which cells show increased sensitivity to sorbitol. Cells stop growing (and may die) at a concentration of sorbitol that allows wild type cells to grow.
Identifier: FYPO:0000112
Synonyms: hypersensitive to sorbitol; sensitive to glucitol; sensitive to sorbitol during vegetative growth
Parent terms: is a increased sensitivity to chemical during vegetative growth
